# mitochondrial intermembrane space

Organism: Sus scrofa
Source: Gene Ontology annotations
Aspect: cellular component
Evidence codes: IBA biological aspect of ancestor; IEA electronic annotation; ISS sequence or structural similarity

The region between the inner and outer lipid bilayers of the mitochondrial envelope.

Genes annotated directly (6):
- CHCHD5 (coiled-coil-helix-coiled-coil-helix domain containing 5): is active in, IBA
- COX17 (cytochrome c oxidase copper chaperone COX17): located in, IEA; ISS | is active in, IBA
- PANK2 (pantothenate kinase 2): is active in, IEA | located in, IEA
- PPOX (protoporphyrinogen oxidase): is active in, IEA | located in, IEA
- RNASET2 (ribonuclease T2): located in, ISS; IEA
- TRIAP1 (TP53 regulated inhibitor of apoptosis 1): is active in, IBA

Genes annotated directly: is active in, IEA (6):
- CMC1 (C-X9-C motif containing 1)
- CCS (copper chaperone for superoxide dismutase)
- OMA1 (OMA1 zinc metallopeptidase)
- CPOX (coproporphyrinogen oxidase)
- SOD1 (superoxide dismutase 1)
- CPT1B (carnitine palmitoyltransferase 1B)

Genes annotated directly: located in, IEA (38):
- A0A8W4FE28
- AIFM1 (apoptosis inducing factor mitochondria associated 1)
- AK2 (adenylate kinase 2)
- ALPL (alkaline phosphatase, biomineralization associated)
- BLOC1S1 (biogenesis of lysosomal organelles complex 1 subunit 1)
- CDC25C (cell division cycle 25C)
- CEP89 (centrosomal protein 89)
- CHCHD10 (coiled-coil-helix-coiled-coil-helix domain containing 10)
- CHCHD2 (coiled-coil-helix-coiled-coil-helix domain containing 2)
- CIAPIN1 (cytokine induced apoptosis inhibitor 1)
- CLPB (ClpB family mitochondrial disaggregase)
- COA6 (cytochrome c oxidase assembly factor 6)
- GFER (growth factor, augmenter of liver regeneration)
- HAX1 (HCLS1 associated protein X-1)
- HTRA2 (HtrA serine peptidase 2)
- IMMT (inner membrane mitochondrial protein)
- LOC102159422 (mitochondrial import inner membrane translocase subunit Tim10)
- MGAT4A (alpha-1,3-mannosyl-glycoprotein 4-beta-N-acetylglucosaminyltransferase A)
- MICU1 (mitochondrial calcium uptake 1)
- MICU2 (mitochondrial calcium uptake 2)
- MICU3 (mitochondrial calcium uptake family member 3)
- MIX23 (mitochondrial matrix import factor 23)
- NDUFA8 (NADH:ubiquinone oxidoreductase subunit A8)
- NDUFB7 (NADH:ubiquinone oxidoreductase subunit B7)
- NDUFS5 (NADH:ubiquinone oxidoreductase subunit S5)
- NME4 (NME/NM23 nucleoside diphosphate kinase 4)
- OPA1 (OPA1 mitochondrial dynamin like GTPase)
- PINK1 (PTEN induced kinase 1)
- PNPT1 (polyribonucleotide nucleotidyltransferase 1)
- PRELID3A (PRELI domain containing 3A)
- REXO2 (RNA exonuclease 2)
- SIRT5 (sirtuin 5)
- STARD7 (StAR related lipid transfer domain containing 7)
- STOML2 (stomatin like 2)
- SUOX (sulfite oxidase)
- TIMM10B (translocase of inner mitochondrial membrane 10B)
- TIMM29 (translocase of inner mitochondrial membrane 29)
- TIMM8A (translocase of inner mitochondrial membrane 8A)

Genes annotated directly: is active in, IBA | located in, IEA (22):
A0A286ZPP1, A0A286ZQJ2, A0A4X1TZ73, A0A5G2RBR6, A0A8W4F648, A0A8W4FDZ8, A0A8W4FGL8, ARL2BP, CHCHD4, COA4, COA7, COX19, CYCS, F1RHI4, GATM, I3LCB9, LOC100519295, LOC100522842, LOC100621347, PRELID1, PRELID2, PRELID3B

Further genes annotated to more specific terms (2):
- TIMM9 (translocase of inner mitochondrial membrane 9)
- TIMM13 (translocase of inner mitochondrial membrane 13)

Identifier: GO:0005758
Synonyms: mitochondrial envelope lumen
Parent terms: is a organelle envelope lumen; part of mitochondrial envelope
Child terms with annotated genes: mitochondrial intermembrane space chaperone complex (5)
